# chr2 92592206 92594676

Organism: Mus musculus
Source: miEAA, miRBase Cluster precursor

microRNAs (2):
- mmu-mir-7221
- mmu-mir-7222
